# EAST syndrome

Organism: Rattus norvegicus
Source: Alliance of Genome Resources disease annotations
Evidence codes: IEA electronic annotation

A syndrome characterized by seizures, sensorineural deafness, ataxia, mental retardation, and electrolyte imbalance and has material basis in homozygous or compound heterozygous mutation in the KCNJ10 gene on chromosome 1q23.

Associated genes (6):
- Kcnj10 (potassium inwardly-rectifying channel, subfamily J, member 10): implicated via orthology, IEA based on KCNJ10 (Hsa), Kcnj10 (Mmu)
- Kcnj12 (potassium inwardly-rectifying channel, subfamily J, member 12): implicated via orthology, IEA based on Irk2 (Dme)
- Kcnj14 (potassium inwardly-rectifying channel, subfamily J, member 14): implicated via orthology, IEA based on Irk2 (Dme)
- Kcnj16 (potassium inwardly-rectifying channel, subfamily J, member 16): implicated via orthology, IEA based on Irk2 (Dme)
- Kcnj2 (potassium inwardly-rectifying channel, subfamily J, member 2): implicated via orthology, IEA based on Irk2 (Dme)
- Kcnj4 (potassium inwardly-rectifying channel, subfamily J, member 4): implicated via orthology, IEA based on Irk2 (Dme)

Identifier: DOID:0060484
Synonyms: epilepsy, ataxia, sensorineural deafness and tubulopathy; seizures, sensorineural deafness, ataxia, intellectual disability, and electrolyte imbalance syndrome; seizures, sensorineural deafness, ataxia, mental retardation and electrolyte imbalance; SESAMES; SeSAME syndrome
Parent terms: is a autosomal recessive disease; is a sensorineural hearing loss; is a intellectual disability; is a visual epilepsy; is a syndrome
